chondroitin sulfate proteoglycan metabolic process
Danio rerio, Gene Ontology annotations

The chemical reactions and pathways involving chondroitin sulfate proteoglycans, which consist of a core protein linked to a chondroitin sulfate glycosaminoglycan. The chondroitin sulfate chain is composed of the repeating disaccharide unit beta-(1,4)-D-glucuronic acid-beta-(1,3)-N-acetyl-D-galactosamine, the latter of which can be O-sulfated.

Identifier: GO:0050654
Synonyms: chondroitin sulfate proteoglycan metabolism; chondroitin sulphate proteoglycan metabolic process; chondroitin sulphate proteoglycan metabolism
Parent terms: is a proteoglycan metabolic process
Child terms with annotated genes: chondroitin sulfate proteoglycan catabolic process (1); chondroitin sulfate proteoglycan biosynthetic process (16)
Aspect: biological process
Evidence codes: IBA biological aspect of ancestor

Genes annotated directly (1):
- dsela (dermatan sulfate epimerase like a): involved in, IBA

Further genes annotated to more specific terms (17):
chst11, chpfb, csgalnact1a, pxylp1, b3gat3, csgalnact2, uxs1, chpfa, b4galt7, xylt2, extl3, ext2, chst3a, chst7, gusb, chpf2, b3gat1a
